Organism: Drosophila melanogaster
Source: Alliance of Genome Resources disease annotations
Evidence codes: IEA electronic annotation

Associated genes (1):
- PIG-B (Phosphatidylinositol glycan anchor biosynthesis class B): implicated via orthology, IEA based on PIGB (Hsa)

Disease: acrofrontofacionasal dysostosis 1
An acrofrontofacionasal dysostosis that is characterized by intellectual disability, short stature, hypertelorism, broad notched nasal tip, cleft lip palate, postaxial camptobrachypolysyndactyly, fibular hypoplasia and anomalies of foot structure.
Identifier: DOID:0060226
Synonyms: acro fronto facio nasal dysostosis; acrofrontofacionasal dysostosis syndrome; AFFN dysostosis; cleft lip-palate with frontonasal dysostosis and postaxial polysyndactyly; polysyndactyly, postaxial, frontonasal dysostosis, and cleft lip-palate; Richieri-Costa-Colletto syndrome
Parent terms: is a acrofrontofacionasal dysostosis
